GO term: regulation of transforming growth factor beta2 production
Species: Canis lupus familiaris
Database: Gene Ontology annotations
Description: Any process that modulates the frequency, rate, or extent of production of transforming growth factor-beta2.
Identifier: GO:0032909
Synonyms: regulation of TGF-B2 production; regulation of TGFB2 production; regulation of transforming growth factor-beta2 production
Parent terms: is a regulation of transforming growth factor beta production
Regulates: regulates transforming growth factor beta2 production
Child terms with annotated genes: negative regulation of transforming growth factor beta2 production (1)
Aspect: biological process
Evidence codes: IEA electronic annotation

Genes annotated directly (3):
- HIF1A (hypoxia inducible factor 1 subunit alpha): involved in, IEA
- SMAD4 (SMAD family member 4): involved in, IEA
- TGFB2 (transforming growth factor beta 2): involved in, IEA

Further genes annotated to more specific terms (1):
GATA6
